# urate biosynthetic process

Organism: Gallus gallus
Source: Gene Ontology annotations
Aspect: biological process
Evidence codes: TAS traceable author statement

The chemical reactions and pathways resulting in the formation of urate, the anion of uric acid, 2,6,8-trioxypurine.

Genes annotated directly (1):
- XDH (xanthine dehydrogenase): involved in, TAS

Identifier: GO:0034418
Synonyms: urate biosynthesis; urate formation; urate synthesis; uric acid biosynthetic process
Parent terms: is a small molecule biosynthetic process; is a urate metabolic process; is a purine-containing compound biosynthetic process
